Gene set: Top 500 up genes for SARS-CoV-2 infection Day 21 in ferret nasal turbinates from GSE160824
Species: Homo sapiens
Database: Enrichr library COVID-19 Related Gene Sets 2021
Study: GSE160824
Set type: gene sets from coronavirus studies: infection signatures, host interactors and screen hits
Resource: https://maayanlab.cloud/covid19/

Genes (410):
ABAT, ABCC3, ABCC4, ABCF2, ABHD6, ACAT2, ACSL5, ACTR1B, ACVR1B, ACYP1, AGBL5, AGPAT3, AGTRAP, AHCY, AHSP, AIG1, AK1, AK7, AKR1A1, AKR1E2, ALAS2, ALKBH5, AMACR, AMIGO1, ANKRD24,
ANXA5, AP1M2, AP3D1, AP3M2, AQP3, AQP5, ARL14EPL, ARL3, ARRB1, ARSD, ARV1, ASCC2, ASMTL, ASPHD2, ATOX1, ATP1A1, ATP1B1, ATP6AP1, ATP6V0B, ATP6V1B1, ATP6V1G2, ATP9A, B3GALT6, BAG5, BAIAP2L1,
BANF1, BBS2, BBS4, BBS5, BECN1, BEX4, BIRC7, BPHL, BRI3BP, C6, CALM1, CCDC121, CCDC137, CCDC157, CCDC40, CCDC83, CCDC92, CCNA1, CCNG1, CDC42BPG, CDC50B, CDK20, CDKL2, CEP104, CFAP53,
CGN, CIPC, CISD3, CKB, CLCN4, CLDN8, CLIC6, CLTA, CLU, CMTM8, CNIH2, CNNM4, COG4, COQ10A, COQ2, CX3CR1, DCAKD, DCDC2, DCPS, DCTN1, DCTPP1, DDB1, DDIT4, DHCR24, DMRT1,
DMRT3, DMRTA1, DMRTA2, DNAJA1, DNAJA3, DNAJC14, DNAJC28, DNAJC5, DOLPP1, DRC4, DRC5, DUSP14, DUSP18, DYNLL1, DYNLL2, E2F5, ECE1, ECH1, ECHS1, EHHADH, EMB, EML1, EPN3, ERCC4, ERGIC1,
ERMP1, ESM1, FADS1, FADS2, FAM107A, FAM149A, FAM161B, FAM20B, FAM217B, FAM219B, FANCF, FANK1, FBXO10, FBXO16, FBXO31, FEN1, FGF13, FKBP4, FN3K, FNTB, FOXO3, G3BP1, GAL3ST2, GALNT10, GANAB,
GID8, GLOD4, GLRX5, GLYR1, GNA12, GOLM1, GOT2, GPT, GRPEL1, GTF3C5, HBM, HDAC11, HDLBP, HEMGN, HK1, HMGCS1, HMGN1, HNRNPA0, HOOK2, HSD17B4, HSD17B7, HSPA5, HSPH1, IFT140, IFT38,
INPP5J, INTS5, IQCE, IVD, JAGN1, JPH4, KAZN, KCNA5, KHDRBS3, KIAA1191, KIF24, KIF9, KLHDC7A, KLHL13, KNDC1, KPNA6, KRABD2, KRT18, LCK, LETM1, LRRC46, LRRC49, LRRC59, LRRC73, LRRC74B,
LRTOMT, LSM14B, MANEAL, MAP3K19, MAP6, MAP7, MAPK8IP1, MED9, MGAT4B, MGST2, MID1IP1, MIMS2, MKRN1, MLEC, MMACHC, MOAP1, MOCS1, MORN3, MPL, MPZL1, MRPL19, MRPL37, MRPL38, MRPS14, MRPS28,
MRPS30, MRS2, MSRB2, MTFP1, MYCBPAP, NAT14, NDUFB2, NDUFV3, NEK2, NEK4, NF2, NHERF1, NOL9, NPHP4, NRAP, NT5C, NUDC, NUDT3, NUMA1, NUP50, ODF2, OPA3, OSCP1, OTUD3, PAIP2B,
PCP4L1, PCYT1B, PEX19, PEX26, PFKM, PGM1, PGRMC1, PI4K2A, PI4KB, PIGU, PINK1, PKN1, PMM2, PNMA1, POMK, PON1, PPP1R14D, PPP1R26, PRDX6, PRPH, PRPS1, PRR15L, PRR29, PSEN2, PSMC5,
PSME3, PTPN3, PXMP2, RAB11FIP4, RAB19, RAB22A, RAB28, RAB3IP, RABL2B, RAMP1, RANGAP1, RBM15B, RDH16, RETSAT, RGS9BP, RHCG, RIIAD1, RMND5A, RNF182, RNF41, ROGDI, SACK1G, SAFB, SAMD15, SARAF,
SAXO4, SCAMP2, SCCPDH, SCD, SCNN1A, SDHAF1, SDR9C7, SEC14L3, SEC61A1, SELENBP1, SEPHS2, SETD3, SFT2D2, SH3GL2, SHANK2, SHROOM2, SIRT3, SIX1, SLC14A1, SLC16A11, SLC25A39, SLC27A2, SLC67A1, SLC67A2, SMARCA4,
SMIM11, SMYD1, SMYD4, SOWAHA, SOX2, SPEF1, SPG21, SPINK4, SPINT2, SPIRE2, SPTB, SPTBN2, SQLE, SRD5A2, SRPRB, SRSF9, SSX2IP, ST13, STEAP2, STIP1, STK32C, STK33, STOX1, STPG1, STRBP,
SUMF1, SYMPK, TACR3, TBATA, TBC1D14, TBCB, TCHP, TCTA, TCTN2, TECR, TERF2IP, TEX2, THAP4, TIGD4, TIMM17A, TMC7, TMED4, TMEM150C, TMEM164, TMEM185A, TMEM214, TMT1A, TMTC4, TP53INP2, TPD52L1,
TRAPPC1, TRAPPC4, TREML2, TSPAN13, TSPYL1, TSR2, TTC8, TTLL9, TTPAL, TUBA4A, TUSC2, TXNDC11, UBE3C, UHRF1, ULK2, UQCC5, UROS, VPS4A, VRK3, VSIG10L, WDR31, WDR54, WNT16, WWC1, YWHAE,
YWHAG, ZBED4, ZBTB16, ZC3H7B, ZCCHC12, ZFAND2A, ZFYVE19, ZNF579, ZNF664, ZNF689
